Suz12
Mus musculus, miEAA, NPInter mature

microRNAs (12):
mmu-miR-130b-3p, mmu-miR-466h-5p, mmu-miR-883a-3p, mmu-miR-301a-3p, mmu-miR-721, mmu-miR-130a-3p, mmu-miR-301b-3p, mmu-miR-669n, mmu-miR-883b-3p, mmu-miR-19a-3p, mmu-miR-466j, mmu-miR-19b-3p
